# intracellular pH elevation

Organism: Homo sapiens
Source: Gene Ontology annotations
Aspect: biological process
Evidence codes: IEA electronic annotation; ISS sequence or structural similarity

Any process that increases the internal pH of a cell, corresponding to a decrease in hydrogen ion concentration.

Genes annotated directly (3):
- SLC26A3 (solute carrier family 26 member 3): involved in, ISS; IEA
- SLC26A6 (solute carrier family 26 member 6): involved in, ISS
- CFTR (CF transmembrane conductance regulator): involved in, ISS; IEA

Further genes annotated to more specific terms (5):
CLN3, TMEM175, SLC7A11, OCA2, SLC45A2

Identifier: GO:0051454
Synonyms: cell pH elevation; cellular alkalinization; elevation of cellular pH; intracellular alkalinization; pH elevation in cell
Parent terms: is a regulation of intracellular pH
Child terms with annotated genes: lysosomal lumen pH elevation (5)
